Organism: Rattus norvegicus
Source: Gene Ontology annotations
Aspect: biological process
Evidence codes: IEA electronic annotation; IMP mutant phenotype; ISO sequence orthology; ISS sequence or structural similarity

Genes annotated directly (5):
- Ahctf1 (AT hook containing transcription factor 1): involved in, ISO
- Ndc1 (NDC1 transmembrane nucleoporin): involved in, ISO
- Nup205 (nucleoporin 205): involved in, IEA; ISO
- Nup98 (nucleoporin 98 and 96 precursor): involved in, ISS; IEA; ISO
- Tmem170a (transmembrane protein 170A): involved in, ISO

Genes annotated directly: involved in, ISS; ISO (5):
Nup153, Nup107, Rtn4, Fxr1, Nup93

Shown not to apply (1):
- Tpr (translocated promoter region, nuclear basket protein): involved in, IMP PMID:11839768; ISO

GO term: nuclear pore complex assembly
The aggregation, arrangement and bonding together of a set of components to form a nuclear pore complex.
Identifier: GO:0051292
Synonyms: NPC assembly; nuclear pore assembly; nuclear pore biogenesis; nuclear pore biosynthesis; nuclear pore complex biogenesis; nuclear pore complex biosynthesis
Parent terms: is a nuclear pore organization; is a pore complex assembly
